MP_INCREASED_CYSTEINE_LEVEL
Mus musculus, MSigDB 2026.2.Mm, Mammalian Phenotype Ontology

increase in the amount of cysteine, a sulfur-containing amino acid that is propanoic acid with an amino group at position 2 and a sulfanyl group at position 3

Exact source: MP:0030622

Members (5):
Cdo1, Ctns, Shmt1, Slc38a3, Slc7a11
